Charcot-Marie-Tooth disease axonal type 2Q
Xenopus laevis, Alliance of Genome Resources disease annotations

A Charcot-Marie-Tooth disease type 2 that has material basis in a heterozygous loss-of-function mutation in the DHTKD1 gene on chromosome 10p14.

Identifier: DOID:0110170
Synonyms: autosomal dominant Charcot-Marie-Tooth disease type 2Q; axonal Charcot-Marie-Tooth disease, autosomal dominant, type 2Q; Charcot-Marie-Tooth neuropathy, type 2Q; CMT2Q
Parent terms: is a Charcot-Marie-Tooth disease type 2; is a autosomal dominant disease
Evidence codes: IEA electronic annotation

Associated genes (1):
- dhtkd1.L (dehydrogenase E1 and transketolase domain containing 1 L homeolog): implicated via orthology, IEA based on DHTKD1 (Hsa)
